MAPK Signaling Pathway WP1337
Danio rerio, FishEnrichr library WikiPathways 2018

Set type: genes taking part in a curated pathway

Genes (91):
- akt2 (AKT serine/threonine kinase 2)
- akt3b (AKT serine/threonine kinase 3b)
- arrb2b (arrestin, beta 2b)
- atf2 (activating transcription factor 2)
- braf (B-Raf proto-oncogene, serine/threonine kinase)
- cacna1aa (calcium voltage-gated channel subunit alpha1 Aa)
- cacna1c (calcium voltage-gated channel subunit alpha1 C)
- cacna1ia (calcium voltage-gated channel subunit alpha1 Ia)
- cacna2d1a (calcium voltage-gated channel auxiliary subunit alpha2delta 1a)
- cacna2d2b (calcium voltage-gated channel auxiliary subunit alpha2delta 2b)
- cacna2d4b (calcium voltage-gated channel auxiliary subunit alpha2delta 4b)
- cacnb2a (calcium voltage-gated channel auxiliary subunit beta 2a)
- cacnb3b (calcium voltage-gated channel auxiliary subunit beta 3b)
- cacng8a (calcium voltage-gated channel auxiliary subunit gamma 8a)
- cdc42l2 (cell division cycle 42 like 2)
- crkl (CRK like proto-oncogene, adaptor protein)
- daxx (death domain associated protein)
- dusp1 (dual specificity phosphatase 1)
- dusp10 (dual specificity phosphatase 10)
- dusp16 (dual specificity phosphatase 16)
- dusp2 (dual specificity phosphatase 2)
- dusp3a (dual specificity phosphatase 3a)
- dusp4 (dual specificity phosphatase 4)
- dusp6 (dual specificity phosphatase 6)
- dusp7 (dual specificity phosphatase 7)
- ecsit (ECSIT signaling integrator)
- egf (epidermal growth factor)
- elk1 (ETS transcription factor ELK1)
- elk4 (ETS transcription factor ELK4)
- fgf18a (fibroblast growth factor 18a)
- fgf6a (fibroblast growth factor 6a)
- fgf8a (fibroblast growth factor 8a)
- gna12a (G protein subunit alpha 12a)
- gng12b (G protein subunit gamma 12b)
- grb2a (growth factor receptor bound protein 2a)
- hrasa (HRas proto-oncogene, GTPase a)
- hsc70 (heat shock cognate 70)
- hspa8 (heat shock protein 8)
- hspb1 (heat shock protein family B (small) member 1)
- il1b (interleukin 1, beta)
- jun (Jun proto-oncogene, AP-1 transcription factor subunit)
- jund (JunD proto-oncogene, AP-1 transcription factor subunit)
- LOC405768
- map3k1 (mitogen-activated protein kinase kinase kinase 1, E3 ubiquitin protein ligase)
- map3k2 (mitogen-activated protein kinase kinase kinase 2)
- map3k4 (mitogen-activated protein kinase kinase kinase 4)
- map3k5 (mitogen-activated protein kinase kinase kinase 5)
- map3k7 (mitogen-activated protein kinase kinase kinase 7)
- map3k8 (mitogen-activated protein kinase kinase kinase 8)
- map4k3b (mitogen-activated protein kinase kinase kinase kinase 3b)
- map4k6 (mitogen-activated protein kinase kinase kinase kinase 6)
- mapk10 (mitogen-activated protein kinase 10)
- mapk11 (mitogen-activated protein kinase 11)
- mapk12b (mitogen-activated protein kinase 12b)
- mapk13 (mitogen-activated protein kinase 13)
- mapk14a (mitogen-activated protein kinase 14a)
- mapk8ip1a (mitogen-activated protein kinase 8 interacting protein 1a)
- mapk8ip2 (mitogen-activated protein kinase 8 interacting protein 2)
- mapk8ip3 (mitogen-activated protein kinase 8 interacting protein 3)
- mapkapk2a (MAPK activated protein kinase 2a)
- maptb (microtubule-associated protein tau b)
- mef2ca (myocyte enhancer factor 2ca)
- mrasa (muscle RAS oncogene homolog a)
- nf1a (neurofibromin 1a)
- nfatc3a (nuclear factor of activated T cells 3a)
- ngfb (nerve growth factor b (beta polypeptide))
- nr4a1 (nuclear receptor subfamily 4, group A, member 1)
- ntf3 (neurotrophin 3)
- pla2g4aa (phospholipase A2, group IVAa (cytosolic, calcium-dependent))
- prkcg (protein kinase C, gamma)
- rac2 (Rac family small GTPase 2)
- raf1a (Raf-1 proto-oncogene, serine/threonine kinase a)
- rap1aa (RAP1A, member of RAS oncogene family a)
- rap1b (RAP1B, member of RAS oncogene family)
- rasgrf1 (Ras protein specific guanine nucleotide releasing factor 1)
- rasgrf2a (Ras protein-specific guanine nucleotide-releasing factor 2a)
- rasgrp2 (RAS guanyl releasing protein 2 (calcium and DAG-regulated))
- rasgrp3 (RAS guanyl releasing protein 3 (calcium and DAG-regulated))
- rasgrp4 (RAS guanyl releasing protein 4)
- rras (RAS related)
- rras2 (RAS related 2)
- si:ch211-1i11.3 (si:ch211-1i11.3)
- taok1b (TAO kinase 1b)
- taok2b (TAO kinase 2b)
- taok3b (TAO kinase 3b)
- tgfb1a (transforming growth factor, beta 1a)
- tgfbr1a (transforming growth factor, beta receptor 1 a)
- tgfbr2b (transforming growth factor beta receptor 2b)
- tnfb (tumor necrosis factor b (TNF superfamily, member 2))
- tnfrsf1a (tumor necrosis factor receptor superfamily, member 1a)
- tp53 (tumor protein p53)
